# sclerocornea

Organism: Saccharomyces cerevisiae S288C
Source: Alliance of Genome Resources disease annotations
Evidence codes: IEA electronic annotation

A corneal disease in which the cornea blends with sclera, resulting in clouding of the cornea.

Associated genes (1):
- RAD54 (DNA-dependent ATPase RAD54): implicated via orthology, IEA based on Rad54l (Mmu)

Further genes annotated to more specific terms (2):
FKH1 YHP1

Identifier: DOID:0060252
Synonyms: isolated congenital sclerocornea
Parent terms: is a corneal disease
Child terms with annotated genes: anterior segment dysgenesis (2)
